cytoplasmic translational elongation
Mus musculus, Gene Ontology annotations

The successive addition of amino acid residues to a nascent polypeptide chain during protein biosynthesis in the cytoplasm.

Identifier: GO:0002182
Parent terms: is a translational elongation; part of cytoplasmic translation
Child terms with annotated genes: rescue of stalled cytosolic ribosome (37); CAT tailing (3)
Aspect: biological process
Evidence codes: IEA electronic annotation

Genes annotated directly (1):
- Rplp2 (ribosomal protein lateral stalk subunit P2): involved in, IEA

Further genes annotated to more specific terms (37):
Abce1, Ankzf1, Ascc2, Ascc3, Cdk5rap3, Ddrgk1, Eif4e2, Elac1, Gcn1, Gigyf2, Gtpbp2, Hbs1l, Klhdc10, Ltn1, Mrpl58, Mtres1, Mtrfr, Nemf, Otud3, Pelo, Ptrh1, Rack1, Rchy1, Rnf14, Rnf25,
Saysd1, Skic2, Skic3, Skic8, Tcf25, Trip4, Trnt1, Ufl1, Ufsp2, Usp10, Usp21, Zfp598
